Organism: Homo sapiens
Source: Enrichr library Rummagene transcription factors
Set type: gene sets mined from supplementary tables of open-access papers
Resource: https://rummagene.com/

Genes (569):
A2M, ABHD13, ACBD7, ACO1, ACTA2, ADAMTS14, ADPGK, ADSS2, AHNAK, AHNAK2, AK5, AK8, AKAP7, AKT3, ALDH3B1, ALDOC, ALG2, ALPK2, AMOT, ANG, ANKRD1, ANKRD33B, ANKRD52, ANKRD65, ANO5,
AP2A1, AP4E1, APAF1, APLN, APOBEC3B, APOBEC3D, APOBEC3F, APOBEC3G, APOBEC3H, APP, AQP4, ARHGAP19, ARHGAP20, ARHGAP42, ARHGEF10, ARMH1, ASPM, ATP11A, ATP1A2, ATR, B3GALNT1, B4GALT1, BAX, BHLHE41, BLM,
BLTP2, C1S, C5, CACNA2D1, CADM2, CALD1, CAMK2A, CAV1, CAV2, CAVIN2, CBFB, CBLN4, CCDC117, CCDC181, CCDC191, CCDC81, CCDC89, CCL2, CCN1, CCN2, CCNC, CCND1, CD34, CD44, CD59,
CDC14A, CDC14B, CDC14C, CDH1, CEMIP, CENPE, CENPF, CEP20, CFAP107, CFAP126, CFAP221, CFAP276, CFAP418, CFAP54, CFAP70, CFAP91, CHODL, CHST7, CIITA, CLDN2, CLIP1, CLOCK, CMYA5, CNIH1, CNN2,
COL14A1, COL1A1, COL4A5, COL8A1, COL8A2, COMMD2, COQ10B, COQ2, CORO1C, CPA4, CPD, CPPED1, CRHBP, CRIM1, CRISPLD1, CSMD3, CTDSPL2, CTF1, CTPS2, CUL7, CXCL14, CYP26B1, CYTL1, DBP, DDX21,
DENND4B, DEPTOR, DGCR8, DHTKD1, DIO3, DISC1, DNAAF11, DNAH11, DNAJA3, DNAJB6, DNAJC16, DNAJC22, DNAL1, DPCD, DR1, DRC1, DRC10, DRD2, DTX4, DUSP10, DUSP16, ECRG4, EDN1, EFCAB10, EFCAB11,
EFHC1, EFR3A, EGR1, EGR2, EIF4G2, EIF5A2, ELL2, ELMOD2, EMP2, ENPP2, ENTPD1, ESCO1, ESRRG, EVC, F11R, FABP7, FAM107A, FAM114A1, FAM43B, FANK1, FBXO32, FBXW10, FBXW10B, FERMT1, FGD1,
FGF1, FGF13, FGF19, FGFBP3, FKBP5, FLACC1, FLNA, FLOT2, FNBP1, FNDC1, FOLR1, FOXJ1, FOXK1, FOXN2, FSCN2, FUCA1, FURIN, FYCO1, FZD6, G0S2, GABRQ, GAL3ST4, GALNT10, GALNT11, GALNT15,
GALNT5, GBP1, GBP2, GBP3, GCC2, GCSH, GDPD5, GFPT2, GJA1, GKAP1, GLIPR1, GLIS2, GNPTAB, GPC4, GPC5, GPD1L, GPR158, GPR183, GPR3, GRIK1, GRIN2A, GSKIP, GSTM4, GTF2E1, HACD2,
HAP1, HAS2, HBB, HBD, HBEGF, HIC1, HIPK3, HLA-DOA, HLA-DQB1, HLA-DQB2, HLA-DRB1, HLA-DRB3, HLA-DRB4, HLA-DRB5, HLF, HMG20A, HMMR, HMOX1, HOGA1, HPD, HPRT1, ID3, IDS, IFRD2, IGFBP5,
IKBKE, IL1R1, IPMK, IRF2, ISYNA1, ITGA1, ITGA3, ITGB5, ITIH5, ITM2C, ITPR1, JAM3, KANK1, KANK2, KBTBD4, KCNJ10, KCNN3, KCTD1, KCTD21, KIF16B, KLHDC10, KLHDC9, KREMEN1, LATS2, LAYN,
LCOR, LCTL, LGALS1, LGMN, LHFPL1, LIFR, LIPT2, LIX1, LMOD1, LOXL4, LPCAT1, LRAT, LRATD2, LRRC10B, LRRC9, LRRIQ1, LRRN3, LYPD6, MAL2, MAN2C1, MAP2K7, MAP7, MAPK4, MARVELD3, MBTPS1,
MBTPS2, MDH1B, MEGF10, MEST, MET, MFAP4, MFSD2A, MMP19, MNS1, MOB1B, MOB4, MORN3, MOXD1, MR1, MRPL12, MSMO1, MTFP1, MTPN, MTUS1, MYCL, MYCLP1, MYLK, MYO1E, NAA15, NACC2,
NADK2, NAP1L4, NCK1, NCOA4, NEBL, NEFM, NEK11, NEK7, NHERF1, NIBAN1, NIPAL3, NME5, NOLC1, NPHP1, NPTN, NPTX2, NPY2R, NR1D1, NR1D2, NR2F6, NRBF2, NRP2, NUDT18, NUDT19, NUP62,
NWD1, OAS2, OAS3, OGFRL1, OLFML2A, OPN3, OSTM1, OXSR1, P2RX7, PACRG, PAMR1, PAQR6, PCDH19, PCDHGC5, PCGF5, PCP4, PCYOX1L, PDE4A, PDGFRB, PDP2, PER1, PER3, PERP, PET117, PGAM2,
PGD, PHF7, PI15, PI4K2B, PIAS4, PIGB, PIH1D2, PIK3R2, PIP4K2C, PLAG1, PLAU, PLEKHA3, PLEKHA7, PLEKHB2, PLS1, PLSCR4, POC1A, PODXL, PPIL6, PPP1R1B, PPP1R3B, PRDX3, PRKCD, PRODH, PRR32,
PRRG1, PRSS23, PSTPIP2, PTPN14, QSER1, QSOX2, RAB11FIP1, RAB36, RABGAP1, RAP2A, RASL10B, RBM24, RBMS1, RBP7, RCAN2, RCAN3, RCN2, REC8, RELL1, RFTN2, RGS4, RGS5, RHOBTB2, RHOQ, RIBC1,
RNASE4, RNF11, RNF141, RNPEP, RPE65, RRAS, RSPH1, RSPH3, RSPH4A, RTN4RL2, RTP1, SAMD11, SAMD15, SAMTOR, SAT1, SCD, SCG2, SCN4B, SDC2, SDC4, SDE2, SEC23A, SEMA3C, SERINC5, SGPP1,
SHROOM3, SLC10A3, SLC15A4, SLC17A5, SLC20A2, SLC22A5, SLC22A6, SLC24A1, SLC25A40, SLC29A1, SLC29A2, SLC2A14, SLC2A3, SLC2A5, SLC35F5, SLC39A11, SLC39A12, SLC39A14, SLC4A4, SLC6A9, SLFN12, SLFN12L, SMIM10, SMIM10L2A, SMIM10L2B,
SMIM3, SMPD2, SNX16, SNX24, SOS2, SOX13, SOX3, SPA17, SPAG8, SPATA6, SPDYA, SPEF2, SPOCD1, SPTSSA, SQOR, SRD5A1, SRSF8, STAC2, STEAP3, STIL, STING1, STRIP2, STX11, STX12, SULF1,
SUSD6, SYT4, SZRD1, TAF9B, TAGLN, TEF, TEKT2, TENT5B, TESK2, TET3, TGFA, TGFBR3, THBS1, THUMPD1, TIMP4, TIPE1, TMED9, TMEM138, TMPRSS7, TMTC2, TMTC3, TMX1, TNFRSF10A, TNFRSF10B, TNFRSF10C,
TNFRSF10D, TNNC1, TOB1, TP53BP1, TPM1, TPM2, TPPP, TPRG1L, TPST1, TRADD, TRAM2, TRAPPC6A, TRIL, TRIM14, TRMT112, TTK, TXLNA, UBE3C, UBL3, UCP2, UGDH, UHMK1, VAMP5, VASH1, VASN,
VEPH1, VEZT, VSIG10L, VSIR, VSTM4, WBP1L, WBP2, WDR86, WT1, WWC1, XPO6, YARS2, ZDBF2, ZDHHC20, ZEB1, ZHX1, ZNF185, ZNF474, ZNF488

Gene set: PMC5749161-supp Gad.305813.117 Supplemental Table S2.xlsx-CLOCK DEG database-Supplemental Table S2 Differentially Expressed Genes Database And Gene Set Intersections CLOCK
Study: PMC5749161
